superficial stratum of THyB-D
Mus musculus, Enrichr library Allen Brain Atlas

Set type: genes expressed above or below the brain average in a brain structure
Resource: http://www.brain-map.org/

Up-regulated or higher (301):
Mfsd6l Angel2 Cul7 Tmem176a Unc119 Zscan10 Slc5a2 Hck Appbp2 Erlin2 Atg10 Tnrc6a Ralgps2 Irf1 Alox12b Smpd2 Zfp672 Dusp19 Ripk3 Haus4 Hoxd10 Actl7b Dpyd Abcg2 Riok1
C6ORF211 Tmem121 Ccs Bik Slc5a11 Marco Pkd1l1 Dapk2 Kif18a Bpifa1 Pard6g Sardh Baiap2l2 Pcdhb2 Pafah2 Tmem150b Magel2 Angpt1 Amacr Pcbd2 Oxt Amhr2 Casp8 Gpr62 Frg1
Oxnad1 Triml1 Bub1 Shroom1 Pdia2 Mapk12 Miox Myo1f Il2rg Mtmr10 Cd320 Ddx39b Slc2a4 Lgals2 Rbpms Pts Lat Hdc Mageb16 Guf1 Trim39 Stag1 Pgr Jag1 Cideb
Mcm4 Birc5 Lox Cmtm3 Emp3 Cxcl13 Crabp2 Slc25a32 Sectm1b Tmprss11d Chpt1 Gna15 Muc13 Dennd10 Cpn1 Cmtm8 Fbxo8 Brd3 Fbxl12 Gsta3 Clrn3 Fastkd5 Cdhr2 Nup42 Grap2
Plpp2 Lman1l Accs Zfp128 Hyal1 Rbmx2 Scara5 Vwa1 Pola1 Trim28 Prkg2 Acp2 Stat5b Mlana Ciao3 Ifitm3 Tnk1 Bpifa2 Slc25a24 Ggt1 Klkb1 Crp Atg7 Btn1a1 Xpc
Fam53a Actbl2 Cln3 Nlrx1 Adamts18 Vma22 Ern1 Smc4 Axl F3 Ube2t Akr1b10 C19ORF47 Hacl1 Il17b Hormad1 Dcbld1 Pla2g4a Cdk20 Gba1 C11ORF85 Ano1 Thap2 Ifrd2 Vat1
Mettl21a Serping1 Slc13a1 Slc16a14 Edaradd Emcn Prr5 Cd3g Slc47a1 Pdik1l Zfp354a Ints9 Acoxl Fank1 Fbxo32 Pah Spint1 Kcnmb1 Mlc1 Cldn7 Tex28 Cyp1b1 Rgs3 Phospho2 Rnf138
Ap4m1 Rbpms2 Pcdhb14 Slamf7 Ccn4 Igf2bp1 Cwc15 Mpo Timm50 Adi1 Galr1 Ung Kiss1r Gtf2a2 Zfp518a Pmch Ears2 Tmem239 Arpc1b Cpa1 Plscr1 C10ORF10 Nipsnap3a Dcxr Fars2
Cetn3 Shq1 Nek5 Matn1 N4bp2l1 G3bp1 Trim50 Avp Bcs1l Zc3h8 Lrrc42 Fam47c Alkbh3 Dhrs7c Rbbp9 Rnase4 Zfp263 Pkhd1 Rsu1 Pwp1 Marveld3 Castor1 Tmem220 Slamf9 Bet1
Mrps11 Col5a2 Htr6 Nupr1 Spz1 Abcc9 Aldh1l2 Tmem161b Pacrgl Ccnb1 Tmem38b Rnase10 Slc17a2 Serp1 D2hgdh Lair1 Esyt3 Wbp4 Or4b1 Fezf1 Magt1 Camp Vtn Lrrc40 Tmem179b
Rnf170 Crip1 Nr5a1 Plcd1 Polr2c Prmt6 Hsf2 Slc24a1 Mrgprx2 Cfd Il13ra1 Qrfp SLC22A24 Fbxl4 Hemgn Or56a4 Cldn22 Eaf2 Insl5 LOC81691 Arl6 Htr3b Sft2d2 Apoc4 Dnajc16
Slc4a1 Rbbp8 Kprp Dnase2a Myl12b Fcgr2b Cav1 Fasl Lsm2 Mpg Zan Ifit1bl2 Or4k1 Lamb2 Nadsyn1 Glod5 Peli2 Tnfrsf17 Adat2 Tmem219 Fzd6 Eno4 Gk2 Arg1 Arhgap22
Gcnt1

Down-regulated or lower (300):
Abcg1, Abtb1, Acot13, Acsl3, Acsl5, Adrm1, Aff3, Ak2, Akr1e1, Amd1, Ankrd52, Apbb3, Aplp2, App, Arhgef3, Arl3, Arpc2, Asb13, Atg3, Atp5f1a, Atp5f1c, Atp5mc3, Atp5mg, Atp5mk, Atp6v1c1,
Atp6v1d, Bltp3b, BOD1L1, Bphl, Brsk1, C11ORF87, C11ORF95, C1ORF43, C3ORF67, C5ORF34, C6ORF136, Cacnb2, Cadm4, Caskin1, Cby1, Ccdc159, Ccdc91, Ccdc92, Ccni, Ccnt2, Ccpg1, Cct3, Cd34, Cdc16, Cdk16,
Cel, Cept1, Chat, Cisd1, Clasp1, Clpp, Cltc, Cox5a, Cox6a1, Cplx1, Creld1, Csde1, Ctbp1, Cttn, Cwc22, Dazap2, Dcaf11, Dctn3, Ddx1, Ddx17, Dhx36, Dnaja2, Dnajc27, Dnm1, Dock9,
Dusp11, Dvl3, Dync1li2, Eef2, Eif1ax, Eif2ak2, Eif3g, Elac2, Elp1, Ercc1, Fbxo7, Fgf12, fh, Fxr1, Gas6, Gde1, Ggnbp2, Gigyf1, Glrb, Got1, Got2, Gpat4, Gpatch8, Gpcpd1, Grb14,
Grem1, Grsf1, Gspt1, Gtf2f1, H1f0, Hdac8, Higd2a, Hsd17b7, Hspd1, Htatsf1, Hyou1, Idh3a, Iffo1, Ift88, Igfbpl1, Inpp5j, Ip6k1, Ipo7, Iqcb1, Kansl2, Kcna2, Kctd20, Kdm1a, KIAA1467, Klhl4,
Krt12, Dld, Lmo4, Lonp1, Lrrc59, Lzts2, Mbd3, Mdga1, Med19, Mgat3, Mix23, Mrfap1, Mrpl13, Mrpl37, Mrps18a, Mrtfb, Mtg1, Mtmr7, Mtrex, Nat8l, Nckipsd, Ncoa1, Ndrg4, Ndufv1, Necap1,
Nfe2l1, Nipsnap1, Nme2, Nmnat2, Nsmce2, Ntaq1, Ocln, Ogfod2, Ola1, Opcml, Osbp, Pank4, Park7, Pcgf3, Pcyt2, Pdap1, Pdha1, Pdhx, Pdrg1, Pex16, Pfkm, Pgk1, Pik3c3, Pisd, Plbd2,
Plekha5, Plekhm2, Plxnb3, Polb, Pomp, Ppm1a, Ppp1r18, Ppp1r1b, Ppp2cb, Ppp5c, Preb, Prep, Prepl, Psmb6, Psmc1, Psmc2, Ptchd1, Ptpn9, Purb, Pygo1, Rab11fip5, Rab1a, Rab3gap2, Rab6b, Rad23b,
Rbm45, Rbm5, Rcbtb1, Rhot1, Ric8a, RNF113A, Rnf34, Rnf6, Rpgrip1, Rragb, Rrn3, Sbds, Scn8a, Sdhb, Selenom, Septin10, Septin3, Sf3b4, Sgo2a, Sik2, Sin3b, Slc25a27, Slc25a3, Slc25a36, Slc2a6,
Slc35b4, Slc4a3, Slc71a2, Slco2a1, Smchd1, Smyd2, Snapc3, Snapc4, Sncb, Snph, Snrk, Snx14, Snx32, Spop, Srm, Srpk2, Srxn1, St13, St3gal3, St3gal5, Stam, Stk35, Strn3, Stxbp5l, Sucla2,
Sugt1, Surf1, Tank, Tbc1d7, Tbcd, Tcf25, Timm23, Tk2, Tlk2, Tmbim1, Tmem127, Tmem25, Tmem50b, Tmem59, Tmem98, Tob1, Tpi1, Tpr, Trappc8, Trim37, Ttc19, Ttyh3, Tubb3, Tulp1, Txndc16,
Ube4a, Unc80, Uqcrfs1, Usp28, Usp36, Usp7, Vcp, Vps25, Wars1, Wdtc1, Wnk2, Xrn2, Ywhag, Ywhah, Ywhaq, Ywhaz, Zdhhc5, Zfp462, Zfp609, Zfp639, Zfp91, Zmat4, ZNF23, ZNF398, Zranb1
